hsa-miR-484 (part 2 of 2)
Homo sapiens, DIANA-TarBase v9

Targets supported by PAR-CLIP, continued:
CARHSP1, CASC3, CASP3, CASP6, CASP8, CASP8AP2, CAV1, CBL, CBLB, CBX4, CBX5, CBX6, CBX8, CC2D2A, CCDC117, CCDC127, CCDC6, CCDC85B, CCDC86, CCHCR1, CCNA2, CCNB1, CCND3, CCNF, CCNI,
CCNO, CCNT1, CCT3, CCT6A, CD151, CD276, CD2BP2, CD4, CD68, CD83, CDC16, CDC20, CDC25A, CDC25B, CDC27, CDC42, CDC42BPB, CDC42BPG, CDC42EP3, CDC50A, CDC5L, CDC6, CDCP1, CDH3, CDIPT,
CDK1, CDK16, CDK2, CDK5R1, CDK5RAP2, CDKN1A, CDR2L, CDT1, CEBPB, CEBPG, CELF1, CELSR2, CELSR3, CENPO, CENPP, CEP192, CEP55, CEP85, CEP85L, CES2, CETN3, CFL1, CFLAR, CGGBP1, CHAF1A,
CHD1, CHD1L, CHD2, CHD3, CHD6, CHERP, CHML, CHMP1A, CHP1, CHPF, CHRNA7, CHST3, CHTOP, CIC, CIP2A, CIT, CKB, CLEC16A, CLIP1, CLIP2, CLK1, CLSPN, CLU, CMAS, CNIH4,
CNN2, CNNM1, CNNM4, CNOT1, CNOT11, CNOT12, CNOT3, CNP, CNPY2, CNPY3, CNST, COA8, COBL, COL18A1, COL5A2, COL6A1, COLGALT1, COPA, COPB1, COPS3, COPS8, COQ8A, CORO1B, CPEB4, CPNE1,
CPOX, CPSF1, CPSF3, CPSF4, CPSF7, CRAMP1, CREBZF, CRK, CRKL, CRTC1, CRYBA4, CRYZL1, CSDE1, CSF1, CSK, CSNK1D, CSNK1E, CSNK1G1, CSNK2A2, CSRNP1, CSRNP2, CTCF, CTDP1, CTDSP1, CTDSP2,
CTNNA1, CTNND1, CTSA, CTSB, CTSD, CTTN, CTTNBP2NL, CTXN1, CUL1, CUX1, CXCL1, CXXC1, CYB561, CYB5B, CYP26A1, CYP26B1, CYP2S1, CYP51A1, CYTH2, DAB2IP, DAD1, DAZAP2, DBNDD1, DCAF7, DCHS1,
DCP1A, DCP2, DCTD, DCTN2, DCUN1D3, DDA1, DDAH2, DDB2, DDI2, DDIT4, DDOST, DDX24, DDX56, DDX6, DEGS1, DENND1B, DENND4B, DENND5A, DESI2, DGCR8, DGKQ, DHCR24, DHCR7, DHX16, DHX34,
DHX38, DIAPH1, DIDO1, DIP2A, DIS3L2, DKC1, DMBX1, DMTF1, DMTN, DNAJA2, DNAJA3, DNAJB2, DNAJC1, DNAJC11, DNAJC16, DNAJC8, DNASE2, DNMT1, DOCK9, DOLPP1, DONSON, DOT1L, DPH2, DPH3, DPM2,
DPP7, DPP9, DROSHA, DSG2, DST, DTX2, DUSP16, DUSP5, DUSP7, DUSP9, DVL1, DYNLL2, DYNLT1, DYRK1A, E2F1, E2F3, EAF1, EAPP, EBF1, ECD, ECSIT, EDC4, EEF1A2, EEIG1, EGFR,
EGLN1, EGLN2, EGR1, EHMT2, EIF1AX, EIF2AK1, EIF2AK2, EIF2B5, EIF3A, EIF3B, EIF3D, EIF3L, EIF4A2, EIF4ENIF1, EIF4H, EIF5, ELFN2, ELK4, ELOA, ELOVL1, ELP5, EMC1, EMC4, EME1, ENAH,
ENC1, ENDOD1, ENO1, ENOSF1, ENSG00000254692, ENSG00000260272, ENSG00000284292, ENSG00000285304, ENSG00000286268, ENTREP3, EP400, EPB41L1, EPHA6, EPHB4, EPN1, ERBB2, ERBB3, EREG, ERF, ERGIC1, ERI2, ERLIN1, ERO1A, ERP29, ERRFI1,
ESCO1, ESRP2, ESRRA, ETF1, ETFB, ETNPPL, ETV4, ETV6, EXD1, EXO1, EXOC7, EXOSC10, EXOSC5, EXOSC8, EXPH5, EXT2, EXTL3, EZR, FAM168B, FAM171A1, FAM199X, FAM32A, FAM3A, FAM43A, FAM50A,
FAM53B, FAM89B, FARSA, FARSB, FASTKD4, FASTKD5, FAT1, FAT4, FBL, FBRS, FBXL14, FBXL16, FBXL18, FBXL3, FBXL8, FBXO10, FBXO11, FBXO41, FBXO45, FBXO5, FBXW11, FBXW7, FEM1A, FEN1, FERRY3,
FGFR2, FGFRL1, FGR, FH, FHIP1B, FHIP2B, FHOD1, FHOD3, FIGNL1, FITM2, FKBP10, FKBP11, FKBP4, FKBP8, FLNC, FLOT1, FLYWCH1, FMNL3, FN1, FNDC3B, FNIP1, FOCAD, FOS, FOXA1, FOXD4L1,
FOXJ3, FOXK1, FOXK2, FOXM1, FOXO3, FRAS1, FRK, FSD1L, FTL, FTSJ1, FUBP1, FUBP3, FURIN, FXR1, FXR2, FZD1, FZD3, G3BP1, G6PD, GALNT2, GALT, GAN, GAS2L3, GAS6, GBF1,
GCC1, GCFC2, GCN1, GDE1, GDF15, GDI1, GDPD1, GEMIN5, GET4, GGA1, GGNBP2, GHITM, GINM1, GINS1, GINS3, GIPC1, GJC1, GLG1, GLMP, GLO1, GLT8D1, GLYR1, GMPS, GNA11, GNA12,
GNL3, GOLIM4, GOLM2, GOLPH3, GORAB, GOT2, GPAA1, GPALPP1, GPBP1L1, GPC2, GPCPD1, GPR108, GPR137B, GPRC5A, GPS1, GRB2, GRIN2D, GRPEL2, GRSF1, GRWD1, GSE1, GTF2A1, GTF2A2, GTF2F1, GTF3C2,
GTF3C5, GTPBP2, GUCY1A2, GUSB, H1-2, H1-4, H1-5, H2AC21, H2AZ1, H2AZ2, H2BC4, H4C14, H4C15, H4C5, H6PD, HAPSTR1, HAT1, HBP1, HCCS, HDAC7, HDGF, HDGFL2, HEATR6, HEBP2, HELLS,
HEMK1, HERC6, HGS, HINT1, HINT2, HIPK2, HK1, HK2, HLA-B, HLA-C, HMBS, HMGB3, HMGCS1, HMMR, HMOX2, HNRNPDL, HNRNPH1, HNRNPH3, HNRNPK, HNRNPU, HNRNPUL1, HOXA5, HOXB4, HOXB6, HP1BP3,
HR, HS1BP3, HSBP1L1, HSF1, HSPA5, HSPA9, HSPBP1, HSPD1, HTT, HUS1, HUWE1, HYCC2, IARS1, IARS2, ICMT, IDH1, IDI1, IER2, IER3, IER3IP1, IFNAR1, IFRD1, IFT122, IFT56, IGDCC4,
IGF1, IGF2BP2, IGF2R, IGSF8, IK, IL1B, IL27RA, IL2RB, ILRUN, IMMT, IMPDH1, INAVA, INO80, INO80D, INPP1, INPP5K, INSIG1, INTS1, INTS3, INTS6L, IP6K1, IP6K2, IQGAP1, IRAK1, IRF2BPL,
IRF4, IRF6, IRF9, IRS1, IRS2, IRX3, IRX4, ISG20L2, ITGA2, ITGA3, ITPRIPL2, JADE2, JAG2, JAK3, JPT1, JPT2, JTB, JUNB, KANK2, KANSL1, KARS1, KAT2A, KAT7, KATNB1, KAZN,
KBTBD4, KBTBD6, KCNC4, KCNN2, KCTD1, KDM1A, KDM6B, KHDC4, KHNYN, KHSRP, KIAA0040, KIAA1191, KIAA1217, KIAA2013, KIDINS220, KIF11, KIF18B, KIF19, KIF1C, KIF2C, KIF3B, KIRREL1, KITLG, KLF10, KLHDC10,
KLHDC4, KLHL11, KLHL3, KLHL42, KLK4, KLK6, KMT2B, KMT2D, KMT2E, KRI1, KRT18, KRT19, KRT7, KYAT1, LAMA5, LAMP2, LAMTOR1, LAMTOR4, LAPTM4B, LARP1, LARP4, LATS2, LCLAT1, LCOR, LCT,
LDHB, LDLR, LENG8, LEO1, LGR4, LHX5, LIG4, LIMCH1, LITAF, LLGL2, LMNA, LMTK2, LNX2, LOXL2, LPIN1, LPL, LRATD1, LRCH1, LRP5, LRPPRC, LRRC58, LRRC59, LSM10, LSR, LSS,
LTBP2, LTBP4, LUC7L3, LUZP1, LY6G5B, LYSMD2, M6PR, MACIR, MAD2L1, MAF1, MAFK, MAK16, MAML1, MAMLD1, MAN1B1, MAN2B1, MANBA, MANEAL, MAP1S, MAP2K4, MAP2K7, MAP3K14, MAP3K20, MAP3K6, MAP4K4,
MAP7D1, MAPK6, MAPK8IP3, MAPK9, MAPRE1, MAPRE3, MARCHF5, MARCKSL1, MARK2, MARK4, MARVELD3, MAST2, MATCAP1, MATR3, MAVS, MAZ, MBD3, MBD6, MBIP, MBTD1, MCF2L, MCFD2, MCL1, MCM10, MCM3AP,
MCM5, MCM6, MCM7, MCRIP1, MCRS1, MDC1, MDM4, MECP2, MED16, MED24, MED28, MED29, MEF2A, MEF2B, MEF2D, MEGF8, METAP2, METTL13, METTL16, METTL25B, MEX3A, MEX3D, MFAP1, MGA, MGAT1,
MGLL, MICAL3, MIDEAS, MIER1, MIER3, MINK1, MISP, MKI67, MKKS, MKRN1, MLEC, MLH1, MLLT6, MLXIP, MMP14, MMP28, MMS22L, MNT, MOB3A, MPP1, MPP2, MPRIP, MPV17, MPZL1, MROH6,
MRPL22, MRPL4, MRPL42, MRPL51, MRPL58, MRPS18A, MRPS18B, MRPS25, MRPS34, MRPS7, MRTFA, MSH4, MSL1, MSL2, MSN, MST1R, MTCH1, MTCL1, MTCL2, MTF1, MTLN, MTOR, MTPN, MTRNR2L1, MTRNR2L5,
MTRNR2L8, MTRR, MTX3, MUC13, MUL1, MXD1, MXI1, MYBBP1A, MYBL2, MYCBP, MYCBP2, MYDGF, MYH11, MYO19, MYO1E, MYPOP, NAA10, NAA20, NABP2, NACA, NACC1, NACC2, NBAS, NCAM2, NCAPG2,
NCAPH2, NCKAP5L, NCKIPSD, NCOA2, NCOA6, NCSTN, NDFIP1, NDOR1, NDST1, NDUFA2, NDUFA9, NDUFAF4, NDUFAF6, NDUFB10, NDUFC2, NDUFS2, NDUFS3, NDUFS7, NECAB3, NECTIN1, NECTIN4, NEFL, NEK4, NENF, NET1,
NETO2, NEU1, NF2, NFIA, NFIC, NFIX, NFKB1, NFYC, NHSL1, NIPAL3, NIPSNAP1, NIT2, NKD1, NKRF, NLGN3, NME1, NME6, NOC3L, NOL6, NOL7, NOL9, NOP2, NOP9, NOTCH1, NOTCH2,
NOTCH3, NPHP4, NPLOC4, NPM3, NPNT, NQO1, NR2C2, NR2F1, NR2F6, NR3C1, NR6A1, NRBP1, NRDE2, NRIP1, NRM, NT5DC2, NTHL1, NTPCR, NTRK2, NUCLEOLIN, NUDT3, NUF2, NUMBL, NUP153, NUP155,
NUP188, NUP210, NUP54, NUP62, NUP88, NUPR1, NXF1, NXPE3, OAS2, ODF2, OLR1, ONECUT3, OR2Z1, ORC1, OSBP2, OSBPL2, OTUB1, OTUD5, OTUD6B, OVOL1, P4HB, PABIR2, PAFAH1B2, PAG1, PAGR1,
PAICS, PAK4, PAK6, PALLD, PALM2AKAP2, PAN3, PAQR3, PARD6B, PARG, PARK7, PARP1, PARP6, PAX9, PBX3, PBXIP1, PC, PCBP4, PCGF2, PCM1, PCMT1, PCOLCE2, PCSK7, PCYOX1, PDAP1, PDCD11,
PDCD5, PDCL3, PDE4A, PDHX, PDIA3, PDIA4, PDIA6, PDLIM7, PDXK, PEAK1, PEBP1, PEDS1, PEDS1-UBE2V1, PER2, PEX14, PEX26, PFDN1, PFDN5, PGP, PHACTR4, PHAF1, PHF1, PHF8, PHGDH, PHLPP1,
PHLPP2, PIAS4, PIF1, PIGG, PIGM, PIGS, PIK3C3, PIK3R1, PIM2, PIP5K1A, PITHD1, PITRM1, PJA1, PKM, PKN3, PLA2R1, PLAG1, PLAGL1, PLAGL2, PLAU, PLAUR, PLCXD2, PLD3, PLEKHB2, PLEKHM1,
PLK2, PLK3, PLOD2, PLXNA1, PLXND1, PMPCA, PNISR, PNPLA8, POC5, POFUT4, POLD1, POLM, POLR2C, POM121, POU4F3, PPAN-P2RY11, PPARD, PPIA, PPIB, PPM1G, PPP1CA, PPP1CB, PPP1CC, PPP1R15B, PPP1R26,
PPP1R3F, PPP1R8, PPP1R9B, PPP2CA, PPP2R1A, PPP2R2A, PPP2R5C, PPP3R1, PPP4R3A, PPP5C, PPP6C, PRAG1, PRC1, PRDM16, PRDM2, PRDX1, PRDX2, PRDX4, PRDX6, PREB, PRIM2, PRKCH, PRKCI, PRMT2IP, PRMT5,
PRMT7, PRNP, PRPF19, PRPF38A, PRPF39, PRPF6, PRPSAP1, PRR12, PRRC1, PRSS21, PRSS23, PRSS36, PSAP, PSMA4, PSMB5, PSMB6, PSMC2, PSMC4, PSMC5, PSMD11, PSMD3, PSMD4, PSME3, PTAR1, PTCH1,
PTK7, PTMS, PTPN1, PTPN4, PTPN6, PTPRK, PTPRS, PUM1, PURA, PWWP2A, PXDN, PXN, PYGL, PYGO2, PYURF, QKI, QRICH1, QSER1, QSOX1, R3HCC1, R3HDM4, RAB11A, RAB11FIP1, RAB24, RAB33B,
RAB5B, RAB5C, RABL3, RAC3, RAD21, RAD23A, RADX, RALBP1, RALY, RANBP1, RANGAP1, RANGRF, RAP2B, RARA, RARG, RBBP6, RBCK1, RBFOX2, RBM12B, RBM18, RBM23, RBM25, RBM27, RBM3, RBM38,
RBM47, RBPJ, RBSN, RC3H2, RCC1, RECQL4, REEP4, RELA, RELB, RER1, REST, RETREG2, RETREG3, RFC3, RFFL, RFTN2, RFX1, RGL2, RGMB, RGS10, RGS16, RHEB, RHOF, RIBC2, RIC8A,
RIMS4, RIN2, RIPK1, RLF, RLIG1, RMND5B, RMP24, RNASEH2B, RNF11, RNF111, RNF121, RNF123, RNF126, RNF139, RNF168, RNF169, RNF19B, RNF213, RNF214, RNF216, RNF220, RNF38, RNF40, RNF41, RNF6,
RNF7, RNPEP, RNPS1, RORA, RPA1, RPL11, RPL13, RPL14, RPL15, RPL23A, RPL27A, RPL28, RPL35, RPL4, RPN1, RPP14, RPRD1A, RPRD2, RPS16, RPS19, RPS19BP1, RPS27A, RPS5, RPS6KA4, RPS6KB1,
RPS6KB2, RPSA, RPUSD1, RRAGA, RRBP1, RRP1, RRP12, RRS1, RSAD1, RSPRY1, RSRC2, RTL8A, RTN4, RTTN, RUNDC1, RUSC1, RUSC2, RXFP1, S100A6, S100P, SACK1A, SACK1H, SAP30BP, SARAF, SART3,
SAV1, SBF1, SBNO2, SCAF1, SCAMP2, SCARB1, SCN1A, SCRIB, SDAD1, SDHAF2, SDK1, SEC11A, SEC22C, SEC61A1, SELENON, SEMA3F, SEMA4C, SEMA6A, SEMA7A, SENP3, SEPTIN9, SERINC1, SERPINB1, SERTAD2, SERTAD3,
SESN1, SET, SETD1B, SETD2, SETDB1, SF3B3, SFI1, SFT2D2, SGPP1, SH2B2, SH2B3, SH3GLB1, SH3KBP1, SH3TC2, SHC1, SHCBP1, SHFL, SHISA4, SHISA5, SHISA9, SHQ1, SIGMAR1, SIN3A, SIPA1, SIPA1L1,
SIPA1L3, SIX4, SKI, SKIC2, SKIDA1, SLBP, SLC11A2, SLC12A2, SLC16A1, SLC19A1, SLC1A5, SLC25A22, SLC25A24, SLC25A28, SLC25A44, SLC29A3, SLC2A1, SLC30A1, SLC31A1, SLC35A4, SLC35B2, SLC37A1, SLC38A2, SLC39A1, SLC39A14,
SLC39A6, SLC3A2, SLC41A1, SLC44A2, SLC46A1, SLC4A2, SLC52A2, SLC5A3, SLC5A7, SLC71A1, SLC71A2, SLC9A3, SLK, SLTM, SMAD1, SMAD4, SMARCA5, SMARCAD1, SMARCC2, SMARCD2, SMC1A, SMCR8, SMG1, SMG5, SMG7,
SMO, SMOX, SMTN, SMUG1, SMURF1, SNAI2, SNF8, SNRNP200, SNRPD2, SNRPD3, SNTB2, SNU13, SNX11, SNX27, SOCS3, SOD1, SOD2, SON, SOX12, SOX13, SP1, SPAG9, SPATA13, SPATA2, SPATA2L,
SPDEF, SPECC1L, SPEN, SPHK2, SPICE1, SPIN1, SPINT1, SPIRE1, SPPL3, SPRED1, SPRED2, SPRY4, SPSB3, SPTBN1, SPTLC2, SPTSSA, SQSTM1, SRC, SRCAP, SRF, SRPRA, SRRT, SRSF5, SRSF8, SS18,
SSR2, SSRP1, SSU72, SSX2IP, STAG1, STARD3, STAU1, STIM2, STK11, STK35, STK36, STK38, STK40, STMN1, STMN3, STOML2, STOX2, STRN4, STT3B, STX11, SUCLG1, SULF2, SUMO3, SUN2, SURF6,
SV2A, SYMPK, SYNE3, SYNGR2, SYNM, SYNPO, SYT1, SYVN1, TAB2, TADA1, TADA2B, TAF1B, TAF3, TAF5, TAF5L, TAF6, TAGLN2, TALDO1, TANC2, TAPBP, TARDBP, TARS1, TASOR, TASOR2, TASP1,
TBC1D10A, TBC1D14, TBC1D17, TBC1D20, TBC1D22B, TBC1D25, TBC1D9B, TBCB, TBCEL, TBP, TCF12, TCF20, TCF25, TCF3, TCF7L2, TCFL5, TEAD1, TECPR2, TEDC2, TENM4, TENT5C, TERF2, TEX261, TEX264, TFAP2A,
TFCP2, TFG, TFIP11, TFRC, TGFBR3, TGIF1, TGOLN2, THAP1, THAP11, THOC6, TIAL1, TIAM1, TIMCC, TIMM44, TIMP1, TIPARP, TKFC, TLCD3A, TLE3, TLN1, TM2D3, TMA16, TMBIM1, TMBIM6, TMEM109,
TMEM11, TMEM127, TMEM161A, TMEM164, TMEM177, TMEM205, TMEM267, TMEM35B, TMEM41A, TMEM59, TMEM60, TMEM70, TMEM94, TMEM9B, TMPO, TMSB10, TMT1A, TMTC3, TMUB1, TNFAIP1, TNFAIP2, TNFAIP3, TNFRSF10B, TNPO1, TNPO2,
TNRC18, TNRC6A, TNS1, TNS2, TNS3, TOLLIP, TOM1L1, TOMM22, TOMM5, TOMM70, TONSL, TOPORS, TOR1AIP1, TOR1B, TOX2, TOX4, TPBG, TPD52L2, TPM2, TPM3, TPR, TRA2B, TRAK1, TRAM2, TRAPPC10,
TRAPPC2L, TREH, TRIB3, TRIM14, TRIM27, TRIM28, TRIM41, TRIM47, TRIM65, TRIP10, TRIP12, TRIP6, TRIR, TROAP, TSC2, TSC22D1, TSC22D3, TSC22D4, TSEN54, TSFM, TSG101, TSPO, TSPYL1, TSR1, TSR2,
TSTD2, TTC13, TTC27, TTC4, TTC9C, TTI1, TTLL12, TTLL4, TUBA4A, TUBB, TUBB2A, TUBG1, TUBGCP2, TUBGCP4, TULP4, TUSC2, TWNK, TXN2, TXNIP, TXNRD1, TYMS, UBA52, UBAP1, UBC, UBE2C,
UBE2D2, UBE2G1, UBE2I, UBE2L3, UBE2N, UBE2R2, UBE2Z, UBE3A, UBE3C, UBFD1, UBIAD1, UBN1, UBQLN2, UBR5, UBTF, UBXN1, UCK1, UGT8, ULK1, ULK3, UNKL, UQCC4, UQCRFS1, URB1, USF2,
USP14, USP21, USP22, USP27X, USP28, USP31, USP36, USP38, USP39, USP42, USP5, USP8, UVSSA, UXT, VARS1, VCL, VCPIP1, VEZF1, VEZT, VGLL4, VHL, VIM, VIRMA, VKORC1L1, VPS28,
VPS35, VPS37B, VSNL1, VTA1, VTI1B, WASF1, WASF2, WASF3, WBP1, WBP1L, WBP2, WDR18, WDR19, WDR26, WDR33, WDR45B, WDR55, WDR59, WDR6, WDR62, WDR81, WDR83, WNK1, WNK2, WNK4,
WNT5A, WNT7B, WTIP, WWTR1, XAB2, XBP1, XKR8, XPNPEP3, XRCC5, XYLT2, YARS2, YBX1, YBX3, YIF1B, YKT6, YOD1, YTHDF1, YTHDF2, YWHAB, YWHAH, YY1, ZBTB20, ZBTB33, ZBTB38, ZBTB4,
ZBTB7A, ZBTB7B, ZC3H12C, ZC3H18, ZC3H7B, ZCCHC17, ZCCHC2, ZCCHC8, ZDHHC18, ZDHHC20, ZDHHC5, ZDHHC6, ZDHHC7, ZDHHC9, ZEB1, ZFAND1, ZFHX3, ZFP36, ZFP36L1, ZFP36L2, ZFP62, ZFPM1, ZIC2, ZKSCAN1, ZMIZ2,
ZMYM2, ZNF121, ZNF142, ZNF148, ZNF195, ZNF202, ZNF207, ZNF217, ZNF250, ZNF263, ZNF276, ZNF281, ZNF292, ZNF318, ZNF358, ZNF385A, ZNF451, ZNF469, ZNF516, ZNF559, ZNF562, ZNF574, ZNF592, ZNF598, ZNF618,
ZNF627, ZNF644, ZNF652, ZNF674, ZNF726, ZNF728, ZNF787, ZNF791, ZNF804A, ZNF830, ZNF85, ZNF92, ZNFX1, ZNHIT1, ZSWIM1, ZSWIM8, ZSWIM9, ZWILCH, ZWINT, ZXDC, ZZZ3

Targets supported by PAR-CLIP, qCLASH (54):
ABCC3, AGFG2, AK4, AKAP12, ANGEL2, ATG4B, BCL7B, CAVIN1, CCAR2, CDK13, CDV3, CKAP2, DNM2, ECH1, EEF2, EFHD2, FASN, GSPT1, HNRNPUL2, IL11, INTS5, KDM2B, LMBR1L, MARK3, MEN1,
MT-ATP6, MT-CO1, MTSS2, NFKB2, OS9, PCNP, PIEZO1, PITX1, PNPLA6, PPME1, PPP1R37, PRSS8, RCC2, REXO4, RPIA, RRM2, SDC1, SIRT1, SLC19A2, SLC7A5, SUPT16H, TAF1, TGM2, THUMPD1, TRIM56,
TRMT6, UBALD2, UBQLN4, VPS33A

Targets supported by qCLASH (111):
ACIN1, ACSS2, ACTR2, ATL2, ATP11B, AVL9, BLOC1S5, BOK, BORCS5, CABLES1, CAMK2D, CARD10, CDC34, CDC37L1, CDKN2AIP, CIAO1, DCAF15, DDX3X, DGKH, DUSP1, EEF1G, EID1, EIF3J, ENSG00000289517, ENTPD7,
EPAS1, EPHA2, ERLIN2, FNIP2, FYRD1, GDF2, GFOD1, GINS2, GNAI3, HARS1, HIC1, HIF1AN, HMGA2, HOMER1, HOXA10, HSPG2, ITGB4, JAZF1, KATNIP, KCNN4, LMNB1, LOC128125822, LPCAT3, LRATD2, LRRC45,
LSM4, LYZ, MAPKAPK2, MAPKAPK5, MAT2A, METTL17, METTL24, MKRN2, MMD, MMP15, MSI2, MT-ND4, MYRF, NAA30, NDUFV1, NOC4L, NPAT, NUDCD3, PANK3, PGGT1B, PHLDA1, PIN4, POLR2D, PPP1R9A, PTCH2,
PTGFRN, PYGB, RAPGEF2, RBM8A, RMND5A, ROR1, SCCPDH, SELENOS, SENP3-EIF4A1, SFSWAP, SH3BGRL3, SIK1, SLC35A5, SLC35B1, SLC35F5, SLC40A1, SMC4, SOX9, SRGAP2, SRMS, SSH1, ST13, TACSTD2, TAF1L, TM4SF18,
TMED10, TMED8, TMEM256-PLSCR3, TMEM33, TUBA1B, TUBB4B, VAT1L, VAV3, VPS26A, YIPF3, ZNF700
